# UFM1 transferase activity

Organism: Homo sapiens
Source: Gene Ontology annotations
Aspect: molecular function
Evidence codes: IBA biological aspect of ancestor

Catalysis of the transfer of UFM1 from one protein to another via the reaction X-UFM1 + Y = Y-UFM1 + X, where both X-UFM1 and Y-UFM1 are covalent linkages.

Genes annotated directly (2):
- UFL1 (UFM1 specific ligase 1): enables, IBA
- UFC1 (ubiquitin-fold modifier conjugating enzyme 1): enables, IBA

Identifier: GO:0071568
Parent terms: is a ubiquitin-like protein transferase activity
Child terms with annotated genes: UFM1 conjugating enzyme activity (1); UFM1 ligase activity (1)
